USP17L25 (Homo sapiens): relations recorded in curated interaction databases

USP17L25 interacts with ADAMTS1 (IntAct) [PMID 19615732]; BTF3 (IntAct) [PMID 19615732]; LGMN (IntAct) [PMID 19615732]; NACA4P (IntAct) [PMID 19615732]; UCHL1 (BioGRID) [PMID 32120844]; USP17L2 (IntAct) [PMID 19615732]; USP17L7 (IntAct) [PMID 19615732].